GO term: ethanolaminephosphotransferase activity
Species: Danio rerio
Database: Gene Ontology annotations
Description: Catalysis of the reaction: CDP-ethanolamine + 1,2-diacylglycerol = CMP + a phosphatidylethanolamine.
Identifier: GO:0004307
Parent terms: is a CDP-alcohol phosphatidyltransferase activity
Aspect: molecular function
Evidence codes: IBA biological aspect of ancestor; IEA electronic annotation

Genes annotated directly (3):
- cept1a (choline/ethanolamine phosphotransferase 1a): enables, IEA; IBA
- cept1b (choline/ethanolamine phosphotransferase 1b): enables, IEA
- selenoi (selenoprotein I): enables, IEA; IBA
